arthrogryposis multiplex congenita
Homo sapiens, GenCC gene-disease validity submissions

Identifier: MONDO:0015168

Genes (4):
- KIF21A (kinesin family member 21A): moderate (autosomal recessive, Ambry Genetics)
- SENP7 (SUMO specific peptidase 7): strong (autosomal recessive, PanelApp Australia) PMID:37460201 PMID:38972567
- UNC50 (unc-50 inner nuclear membrane RNA binding protein): moderate (autosomal recessive, PanelApp Australia) PMID:29016857 PMID:33820833
- VPS8 (VPS8 subunit of CORVET complex): limited (unknown, ClinGen)
